LDLRAD4 (Homo sapiens): relations recorded in MSigDB transcription factor motif sets

LDLRAD4 has its expression controlled by REPIN1; SRF; TCF3; TEAD1.